# epithelial cell maturation involved in prostate gland development

Organism: Homo sapiens
Source: miEAA, miRPathDB GO Biological process mature

microRNAs (3):
- hsa-miR-6732-5p
- hsa-miR-30b-5p
- hsa-miR-30c-5p
